Organism: Homo sapiens
Source: HGNC gene groups

Members (5):
CD68, LAMP1, LAMP2, LAMP3, LAMP5

Gene group: Lysosome associated membrane proteins (LAMP)
References: PMID:29526252.
Identifier: HGNC group 1910
